# RNA modification: decreased (1,4-dithiothreitol)

Organism: Saccharomyces cerevisiae S288C
Source: Saccharomyces Genome Database phenotype annotations

Genes whose perturbation gives this phenotype (1):
- ICE2 (Ice2p): null, classical genetics, reduction in UPR induction by the ER stressor DTT, based on a decrease in splicing of the HAC1 intro PMID:34617598

Parent terms: is a RNA modification: decreased
